Compound: MECHLORETHAMINE
Species: Homo sapiens
Database: Probes & Drugs

Targets (7):
- TP53 (tumor protein p53): biochemical pActivity 4.7
- LMNA (lamin A/C): biochemical pActivity 5.5
- HBB (hemoglobin subunit beta): biochemical pActivity 4.7
- RORC (RAR related orphan receptor C): biochemical pActivity 4.72
- TSHR (thyroid stimulating hormone receptor): biochemical pActivity 4.8
- HTT (huntingtin): biochemical pActivity 4.95
- MAPT (microtubule associated protein tau): biochemical pActivity 4.45
